# HCC1171 LUNG

Organism: Homo sapiens
Source: Enrichr library Cancer Cell Line Encyclopedia
Set type: genes highly expressed in a cancer cell line relative to other lines
Resource: https://portals.broadinstitute.org/ccle/home

Genes (66):
- A1BG (alpha-1-B glycoprotein)
- ADGRF1 (adhesion G protein-coupled receptor F1)
- ADGRF4 (adhesion G protein-coupled receptor F4)
- ADGRF5 (adhesion G protein-coupled receptor F5)
- AFDN (afadin, adherens junction formation factor)
- AFDN-DT (AFDN divergent transcript)
- BEAN1 (brain expressed associated with NEDD4 1)
- C4orf36 (chromosome 4 open reading frame 36)
- CAHM (colon adenocarcinoma hypermethylated)
- COL28A1 (collagen type XXVIII alpha 1 chain)
- COL4A3 (collagen type IV alpha 3 chain)
- COL4A4 (collagen type IV alpha 4 chain)
- CPNE4 (copine 4)
- EDNRA (endothelin receptor type A)
- FAM218A (family with sequence similarity 218 member A)
- FLJ31356
- FLJ37201 (tigger transposable element derived 2 pseudogene)
- FRMD6-AS1 (FRMD6 antisense RNA 1)
- GUSBP1 (GUSB pseudogene 1)
- GUSBP5 (GUSB pseudogene 5)
- HCG4 (HLA complex group 4)
- IVL (involucrin)
- KMT2E-AS1 (KMT2E antisense RNA 1)
- LINC-PINT (long independently transcribed non-coding RNA, p53 induced transcript)
- LINC00471 (long independently transcribed non-coding RNA 471)
- LINC00472 (long independently transcribed non-coding RNA 472)
- LOC100129794
- LOC100130992 (uncharacterized LOC100130992)
- LOC100132356 (uncharacterized LOC100132356)
- LOC100147773
- LOC100216546
- LOC100272217 (uncharacterized LOC100272217)
- LOC100288198
- LOC100302650
- LOC257396
- LOC388692
- LOC554206
- LOC641467
- LOC643085
- LOC643529
- LOC644656
- LOC645676
- LRRN1 (leucine rich repeat neuronal 1)
- MAMDC2 (MAM domain containing 2)
- MIR4453HG (MIR4453 host gene)
- MMP9 (matrix metallopeptidase 9)
- NUDT17 (nudix hydrolase 17)
- ODAPH (odontogenesis associated phosphoprotein)
- PCDHB3 (protocadherin beta 3)
- PDE10A (phosphodiesterase 10A)
- PEX11B (peroxisomal biogenesis factor 11 beta)
- PLD5 (phospholipase D family member 5)
- PPP3CA-DT (PPP3CA divergent transcript)
- RAB42 (RAB42, member RAS oncogene family)
- RASSF10 (Ras association domain family member 10)
- REPS2 (RALBP1 associated Eps domain containing 2)
- SFTA2 (surfactant associated 2)
- SLC22A3 (solute carrier family 22 member 3)
- SLC37A2 (solute carrier family 37 member 2)
- SMG5 (SMG5 nonsense mediated mRNA decay factor)
- ST7-AS1 (ST7 antisense RNA 1)
- STK32A (serine/threonine kinase 32A)
- TCHH (trichohyalin)
- TMEM92 (transmembrane protein 92)
- TNFSF11 (TNF superfamily member 11)
- WFDC10B (WAP four-disulfide core domain 10B)
